axon midline choice point recognition
Bos taurus, Gene Ontology annotations

The recognition of molecules at the central nervous system midline choice point by an axon growth cone; this choice point determines whether the growth cone will cross the midline.

Identifier: GO:0016199
Parent terms: is a axon choice point recognition
Aspect: biological process
Evidence codes: IEA electronic annotation

Genes annotated directly (3):
- ROBO1 (roundabout guidance receptor 1): involved in, IEA
- ROBO2 (roundabout guidance receptor 2): involved in, IEA
- ROBO3 (roundabout guidance receptor 3): involved in, IEA
